GO term: ABC-type peptide transporter activity
Species: Canis lupus familiaris
Database: Gene Ontology annotations
Description: Catalysis of the reaction: ATP + H2O + peptide(in) = ADP + phosphate + peptide(out). Peptides exported include alpha-hemolysin, cyclolysin, colicin V and siderophores from Gram-negative bacteria, and bacteriocin, subtilin, competence factor and pediocin from Gram-positive bacteria.
Identifier: GO:0015440
Synonyms: peptide ABC transporter
Parent terms: is a ABC-type transporter activity; is a peptide transmembrane transporter activity
Child terms with annotated genes: ABC-type peptide antigen transporter activity (1)
Aspect: molecular function
Evidence codes: IBA biological aspect of ancestor; IEA electronic annotation

Genes annotated directly (2):
- TAP2 (transporter 2, ATP binding cassette subfamily B member): enables, IEA; IBA
- ABCB9 (ATP binding cassette subfamily B member 9): enables, IEA; IBA
